Organism: Homo sapiens
Source: Harmonizome dataset GeneRIF Biological Term Annotations
Set type: biological term
Association: gene-biological term associations from literature-supported statements describing functions of genes
Measurement: association by literature curation

Genes (79):
- CD4 (CD4 molecule)
- PROM1 (prominin 1)
- DKK1 (dickkopf Wnt signaling pathway inhibitor 1)
- PDCD1 (programmed cell death 1)
- LRG1 (leucine rich alpha-2-glycoprotein 1)
- ALCAM (activated leukocyte cell adhesion molecule)
- GDNF (glial cell derived neurotrophic factor)
- IFNA1 (interferon alpha 1)
- ANGPT1 (angiopoietin 1)
- ASGR1 (asialoglycoprotein receptor 1)
- FCGR3A (Fc gamma receptor IIIa)
- CD274 (CD274 molecule)
- ZNF395 (zinc finger protein 395)
- CXCL12 (C-X-C motif chemokine ligand 12)
- ROPN1 (rhophilin associated tail protein 1)
- VWF (von Willebrand factor)
- TERT (telomerase reverse transcriptase)
- FOXP3 (forkhead box P3)
- IL17A (interleukin 17A)
- HLA-A (major histocompatibility complex, class I, A)
- IL12A (interleukin 12A)
- MMP13 (matrix metallopeptidase 13)
- FGF2 (fibroblast growth factor 2)
- TGFB1 (transforming growth factor beta 1)
- B2M (beta-2-microglobulin)
- GSTT1 (glutathione S-transferase theta 1)
- TNFRSF11B (TNF receptor superfamily member 11b)
- ITGAL (integrin subunit alpha L)
- CSAG2 (CSAG family member 2)
- PTN (pleiotrophin)
- CCR7 (C-C motif chemokine receptor 7)
- HMGB1 (high mobility group box 1)
- FMOD (fibromodulin)
- PRL (prolactin)
- IL6R (interleukin 6 receptor)
- F8 (coagulation factor VIII)
- IL33R (interleukin 33 receptor)
- CCL5 (C-C motif chemokine ligand 5)
- RAG1 (recombination activating 1)
- IL10 (interleukin 10)
- KLRD1 (killer cell lectin like receptor D1)
- CRP (C-reactive protein)
- FASLG (Fas ligand)
- CLEC4A (C-type lectin domain family 4 member A)
- GSTM1 (glutathione S-transferase mu 1)
- PTEN (phosphatase and tensin homolog)
- CALCA (calcitonin related polypeptide alpha)
- CD244 (CD244 molecule)
- LTF (lactotransferrin)
- CCR6 (C-C motif chemokine receptor 6)
- CSF2 (colony stimulating factor 2)
- IFNG (interferon gamma)
- HLA-B (major histocompatibility complex, class I, B)
- NCAM1 (neural cell adhesion molecule 1)
- TP53 (tumor protein p53)
- ASGR2 (asialoglycoprotein receptor 2)
- XRCC1 (X-ray repair cross complementing 1)
- CD40LG (CD40 ligand)
- IL7R (interleukin 7 receptor)
- CD200R1 (CD200 receptor 1)
- IDO1 (indoleamine 2,3-dioxygenase 1)
- HLA-E (major histocompatibility complex, class I, E)
- TNFSF10 (TNF superfamily member 10)
- LY75 (lymphocyte antigen 75)
- KIR3DS1 (killer cell immunoglobulin like receptor, three Ig domains and short cytoplasmic tail 1)
- CTLA4 (cytotoxic T-lymphocyte associated protein 4)
- TNFSF4 (TNF superfamily member 4)
- KLRK1 (killer cell lectin like receptor K1)
- SLC4A1 (solute carrier family 4 member 1 (Diego blood group))
- PTPN22 (protein tyrosine phosphatase non-receptor type 22)
- CD34 (CD34 molecule)
- IL27 (interleukin 27)
- KIR3DL1 (killer cell immunoglobulin like receptor, three Ig domains and long cytoplasmic tail 1)
- TNFSF11 (TNF superfamily member 11)
- CD200 (CD200 molecule)
- CSF3 (colony stimulating factor 3)
- KLRC1 (killer cell lectin like receptor C1)
- SH3GL1 (SH3 domain containing GRB2 like 1, endophilin A2)
- TNFSF12 (TNF superfamily member 12)

Gene list: autologous
